Organism: Homo sapiens
Source: Enrichr library DepMap WG CRISPR Screens Broad CellLines 2019
Set type: genes whose CRISPR knockout reduces the fitness of a cancer cell line
Resource: https://depmap.org/

Genes (325):
ATP6V0D1, ANKRD11, COA6, DROSHA, USP19, SDHAF1, ADAM11, WSB2, HOXD11, MEMO1, LST1, IPPK, PPP2R5C, UBE2S, VPS54, ITGAV, KHDRBS1, PDGFRA, ACTR3, SLC71A1, CTC1, MSS51, RPL22L1, INTS12, ZDHHC7,
PPME1, FGFR1OP2, GART, ARPC2, KIF20A, MAP4, FBN3, MTERF4, ZPBP2, DERL1, RIC8A, POLG, SLC25A1, LCMT1, ABCG1, MTRNR2L1, ELMO2, WDR62, PIK3CA, RMND5A, GPC2, PTRH1, WBP1L, CYP26A1, RAB18,
LINC02875, ATRN, DPF2, LENG1, SHISA5, MAEA, UBE2J2, VPS16, FGFR1, PRKCZ, ARMC6, CYP4F11, KPNA6, KLHL42, CEP85L, NAGLU, PDCL, POLR1G, MACIR, EIF4EBP1, WASHC3, CLEC18B, ZC3HC1, KCNA10, RHOA,
ILK, LIMS1, TMEM127, PACSIN3, PSENEN, ZNF33B, MZF1, VPS39, XRCC1, CHLSN, FANCF, CLCC1, WASHC2C, OSBP, BRIP1, CCDC144A, COG7, CBLN1, DDX19B, FDX1, RAP1A, H3-3B, CNP, C3orf38, CEP97,
BRD2, ALG12, SPTSSA, SSB, LYZL4, MGAT1, PFDN4, CNTNAP1, IFT57, RHPN1, RER1, METTL23, IL34, DOCK7, CYLD, KRTAP9-2, ARPC5, KRT6A, C19orf25, SREBF1, UBE2C, PABIR1, GTF2I, CALCB, PLEKHN1,
ZRANB1, TMEM82, WDR59, BET1, MINDY2, XPOT, TREML2, RHEB, WDR83OS, SMARCA5, RFC1, VPS45, ARHGAP11B, KDM1A, WDTC1, BDH2, WASHC5, MCRS1, FCGR1BP, RFWD3, PRAMEF17, ITGB5, TNS2, DNAJA1, STN1,
UBE2G2, TLCD1, CENPP, BIRC6, DHX38, PTPN1, COMMD8, WARS2, HS6ST1, GPHRA, PRKAR1A, STK11, TVP23C, ECT2L, ERCC4, ARHGEF7, SOX15, WASHC4, SMARCA2, NDUFB7, SOCS3, MGRN1, RNF11, UBE4B, NSMCE4A,
CDC20B, TXNDC17, AAAS, RPUSD4, COA3, SFR1, VDAC1, GATC, OGA, PRR22, FZR1, GGNBP2, SACK1C, CEP135, PXN, H3C11, ACSL3, SCRN2, OVGP1, ZC3H13, CCDC137, SLBP, SREK1, TWF1, DDN,
PTTG1, GPRIN2, ASB6, ATMIN, ACD, CYB5R4, VPS4B, ZC3H11A, H2BC3, SLC16A5, RAD54L, E2F3, BTF3, UPF3A, H2AC17, STAMBP, PEF1, CERS2, ARL13B, WHAMM, DLG5, UBE2T, VWA1, HNRNPCL1, RIF1,
ASF1A, UBA6, CEACAM6, SERF2, CDK12, PDS5B, PARN, MICOS13, BICD1, MED31, SYVN1, SLC35E2A, SYT15, SP2, PRKAR2A, TBC1D28, FECH, TMEM64, DSCC1, PDS5A, TSSK3, CRK, BRAT1, CMIP, HCRTR1,
APC, NDUFB3, CUL7, KRAS, ZFAND5, SYNPO2L, GLRX3, PKN2, UMPS, ZZZ3, ZC3H4, TNPO1, MAD2L1BP, PI4KB, DDX39B, WWTR1, DNAJB12, NSUN4, KIF2C, TMEM41B, CD2BP2, TRNP1, MARCKS, TIPARP, RSU1,
RNASEH2A, RARRES2, COG6, ZNF174, TMED9, CCDC106, REXO2, UBALD1, DDI2, RHOG, DMRTA2, RFFL, TEAD1, CDC25B, COX6A1, VCL, C16orf86, INPP5A, DUSP3, ZGRF1, ACOT12, PNISR, ZBTB7A, RSAD1, SPAG5,
DRAM2, DPPA2, PDE6B, XYLT2, SLC35G6, CEPT1, MT2A, RAB7A, GPAT2, RPUSD3, CRAMP1, LIG3, MOK, UBIAD1, RGPD4, FSAF1, CTDNEP1, BLTP2, DERL2, TIGD1, POLQ, IMPDH1, DNAJC13, ADAMTSL5, MAPRE1

Set: OV7
